Gene set: GOCC_UBIQUITIN_LIGASE_COMPLEX
Species: Mus musculus
Database: MSigDB 2026.2.Mm, GO cellular component
Description: ubiquitin ligase complex
Exact source: GO:0000151

Members (407):
Rnf2, Rnf14, Atg3, Fbxo24, Pramel24, Klhl29, Pcgf2, Fem1b, Usp7, Spsb1, Cul7, Trpc4ap, Traf7, Usp47, Med27, Fbxl12, Siah1a, Pramel28, Cul9, Klhl12, Ddb2, Dcaf12l1, Fbxo4, Med8, Fbxl6,
Pramel38, Ranbp9, Asb16, Rab40c, Klhl9, Fbxl2, Med12, Appbp2, Skp2, Gid8, Rnf19a, Kbtbd7, Fbxw8, Zswim5, Mkln1, Cul2, Cdkn1b, Pramel26, Socs2, Klhl42, Klhl1, Med30, Fbxo32, Cks1b, Fbh1,
Cul4a, Aurkaip1, Crbn, Klhl21, Dcaf15, Kctd10, Klhl15, Ube4b, Rnf7l, Fbxl21, Kbtbd3, Fam8a1, Fbxo39, Klhl4, Fem1a, Pramel43, Fbxl7, Zswim4, Ube4a, Kctd5, Syvn1, Traf2, Spopfm3, Neurl2, Herpud1,
Fbxw7, Cacybp, Fbxo2, Vcp, Gm20517, Klhl8, Gan, Pramel15, Pramel23, Anapc15, Ccin, Armc8, Anapc2, Pramel16, Abtb1, Klhl10, Pramel46, Anapc10, Tdpoz5, Pramel42, Cdk8, Dcaf8, Trim21, Pramel12, Med11,
Rnf168, Anapc7, Asb17, Klhl23, Tdpoz1, Klhdc3, Zswim6, Ube2v1, Os9, Asb11, Keap1, Fzr1, Ube2s, Cblc, Fbxl5, Asb12, Pcgf1, Amn1, Rbck1, Pramel13, Spopfm2, Cks2, Fbxo42, Tdpoz2, Ambra1,
Pramel11, Arih1, Kbtbd8, Dda1, Ankrd9, Enc1, Cbx4, Rmnd5a, Pramel29, Ube2a, Fbxl20, Klhl30, Bmi1, Hdac6, Dcaf10, Wdtc1, Asb14, Pramel35, Pef1, Asb7, Pex2, Rnf19b, Glmn, Kcmf1, Kbtbd6,
Ube2e1, Spsb2, Pramel21, Rnf144b, Ercc8, Kdm2b, Klhdc1, Fbxl17, Gid4, Cdc26, Dcaf1, Cop1, Cbx6, Cul4b, Anapc13, Zyg11b, Pramel25, Pramel19, Fbxl9, Pramel30, Asb18, Kbtbd2, Med17, Pcmtd1, Klhl22,
Mib2, Ipp, Dtl, Lztr1, Cbx2, Fem1al, Pramel1, Ube2n, Anapc11, Fbxl13, Brcc3dc, Pramel5, Sel1l, Klhl18, Med7, Kbtbd13, Dcaf12l2, Klhl11, Samd7, Samd11, Pramel18, Pnkp, Fbxo46, Pcgf5, Fbxl4,
Cdc23, Ypel5, Pramel45, Ring1, Pramel22, Rnf20, Brca2, Dcaf7, Klhl25, Rbx1, Cand1, Pramel51, Fbxw11, Klhl6, Fbxl16, Ivns1abp, Socs7, Fbxl22, Ankib1, Pramel41, Pramel14, Klhdc2, Ube2b, Fbxl19, Bard1,
Kbtbd12, Med24, Cul3, Skp1, Cdc27, Fbxo15, Pramel47, Pramel31, Tifa, Erlec1, Anapc16, Cdc20, Ubr3, Ubr4, Fbxl3, Fbxl15, Arih2, Rnf31, Pramel20, Cbx8, Lrr1, Pcgf3, Klhl20, Rnf8, Otulin,
Spsb4, Ranbp10, Med6, Kctd13, Klhl28, Fbxo8, Spop, Fbxo27, Nccrp1, Lrrc58, Klhl41, Fbxo45, Fbxo9, Fbxo31, Vhl, Pramel33, Klhl40, Depdc5, Klhl32, Pramel7, Dcaf13, Med23, Med1, Fbxo17, Dcaf5,
Ddb1, Rchy1, Rnf40, Pdcd6, Megf8, Trim27, Dcaf17, Tdpoz4, Zyg11a, Brca1, Pex10, Plaa, Klhl13, Fbxo11, Ube2j1, Fbxo25, Oog2, Oog1, Dcaf8l, Det1, Spopl, Rad51, Rnf144a, Dcaf6, Fbxo22,
Med18, Pramel44, Nedd4, Med31, Trim63, Tdpoz3, Rnf123, Fbxo3, Sharpin, Smurf2, Zer1, Phc2, Anapc1, Topors, Bcor, Tdpoz8, Fbxl14, Klhl24, Asb9, Dmac2, Prkn, Elob, Rab40b, Zswim8, Mad2l2,
Katna1, Mgrn1, Asb4, Ubr1, Spsb3, Pramel53, Pramel40, Phc1, Babam2, Klhdc10, Phc3, Fbxw5, Lrrc41, Fbxo44, Fbxo6, Amfr, Dyrk2, Cdc16, Tnfaip1, Rnf217, Klhl26, Commd1, Fbxl8, Cul1, Rnf11,
Med21, Dcun1d1, Dcaf4, Gpr37, Med10, Asb2, Ubr2, Rnf7, Brap, Cul5, Cbx7, Fbxo48, Ikbkg, Ubac1, Ccnc, Traf6, Pex12, Asb1, Klhl7, Armc5, Itch, Kctd2, Brcc3, Maea, Tmem183a,
Ube3d, Klhl2, Btrc, Elobl, Fbxw4, Stub1, Klhl36, Klhl3, Dcaf11, Ube2c, Klhl35, Ube2j2, Cdc20b, Anapc4, Oog3, Fbxo7, Pcgf6, Wdr77, Klhl38, Lrrc75a, Klhl17, Dcaf12, Wdr26, Pramel32, Anapc5,
Rhobtb2, Ccnf, Rmnd5b, Kctd17, Rad18, Eloc, Fem1c
